arabinose transmembrane transporter activity
Arabidopsis thaliana, Gene Ontology annotations

Enables the transfer of arabinose, a pentose monosaccharide that occurs in both D and L configurations, and as a polymer, from one side of a membrane to the other.

Identifier: GO:0042900
Parent terms: is a pentose transmembrane transporter activity
Aspect: molecular function
Evidence codes: IDA direct assay

Genes annotated directly (1):
- STP7 (sugar transporter protein 7): enables, IDA PMID:29311272
